Organism: Homo sapiens
Source: Harmonizome dataset GO Biological Process Annotations 2025
Set type: biological process
Association: gene-biological process associations from curated gene annotations
Measurement: association by literature curation

Genes (21):
NKD2, BAG2, F12, ADAM8, NLRC4, CLEC3B, PLGRKT, S100A10, TNP2, MYH9, MELTF, GSN, HPN, KLKB1, TNP1, ANXA2, CCBE1, ENO1, ANGPTL8, ASTL, RHBDD1

Set: positive regulation of protein processing
Any process that increases the rate, frequency or extent of protein maturation by peptide bond cleavage. (Gene Ontology, GO_0010954)
Link: http://amigo.geneontology.org/amigo/term/GO:0010954
